Organism: Macaca mulatta
Source: Gene Ontology annotations
Aspect: biological process
Evidence codes: IEA electronic annotation

Genes annotated directly (3):
- BLOC1S6 (biogenesis of lysosomal organelles complex 1 subunit 6): involved in, IEA
- OTOP1 (otopetrin 1): involved in, IEA
- SLC30A4 (solute carrier family 30 member 4): involved in, IEA

GO term: swimming behavior
The response to external or internal stimuli that results in the locomotory process of swimming. Swimming is the self-propelled movement of an organism through the water.
Identifier: GO:0036269
Synonyms: swimming behaviour
Parent terms: is a locomotory behavior
